schizophrenia 15
Rattus norvegicus, Alliance of Genome Resources disease annotations

A schizophrenia that has material basis in a mutation of the SHANK3 gene on chromosome 22q13.33.

Identifier: DOID:0070091
Synonyms: SCZD15
Parent terms: is a autosomal dominant disease; is a schizophrenia
Evidence codes: IEA electronic annotation

Associated genes (1):
- Shank3 (SH3 and multiple ankyrin repeat domains 3): implicated via orthology, IEA based on SHANK3 (Hsa)
